regulation of establishment of bipolar cell polarity
Gallus gallus, Gene Ontology annotations

Any process that modulates the rate, frequency or extent of the establishment of bipolar cell polarity. Bipolar organization is the organization that is a mirror image along an axis from a plane.

Identifier: GO:0061172
Parent terms: is a regulation of establishment of cell polarity
Regulates: regulates establishment of bipolar cell polarity
Aspect: biological process
Evidence codes: IBA biological aspect of ancestor

Genes annotated directly (2):
- ANKFN1 (ankyrin repeat and fibronectin type III domain containing 1): involved in, IBA
- ANKFN1L (ankyrin repeat and fibronectin type-III domain-containing 1-like): involved in, IBA
